Disease: Marshall-Smith syndrome
Species: Xenopus tropicalis
Database: Alliance of Genome Resources disease annotations
Description: A syndrome that is characterized by advanced bone age, failure to thrive, respiratory problems, dysmorphic facial features, and variable mental retardation.
Identifier: DOID:0050858
Synonyms: MRSHSS
Parent terms: is a septooptic dysplasia; is a bone development disease; is a syndrome; is a Multiple Abnormalities; is a Craniofacial Abnormalities
Evidence codes: IEA electronic annotation

Associated genes (1):
- nfix (nuclear factor I X): implicated via orthology, IEA based on NFIX (Hsa)
